Organism: Homo sapiens
Source: ChEA3 tissue library, lymphatic
Content: genes co-expressed with the factor in samples of this tissue

Co-expressed genes (300):
ZNF551, CNTRL, MORC3, ZNF594, ZNF776, NSD1, KDM5A, NCOA3, ZNF737, CTD-2245F17.3, ZNF141, SCAF11, ZNF184, CENPC, ZNF134, TUT4, DMXL1, BOD1L1, TCEANC2, ZNF585A, BPTF, CEP97, DOP1A, ZNF43, VPS13B,
DDX6, NCOR1, PHIP, ZNF510, LNPEP, ZNF28, ZNF260, ZNF790, ESCO1, MAP3K1, SMG1, ZNF493, MGA, SPG11, ZNF626, ZNF660, ZNF585B, ZNF644, TLR7, ZNF253, GSG1, ZNF33A, ZNF701, RHBDD1, ZNF407,
CTD-2192J16.20, ZNF506, SLC38A1, SENP1, ZNF827, ZNF619, STRBP, ZNF860, KANSL1, ZNF708, ZNF507, ZNF418, ZDHHC2, NUP153, ZNF621, ZNF417, USP37, GRK3, TRIM38, RESF1, SLX4IP, ZNF207, PARP15, ATP9B, ZNF321P,
TLK2, ANKRD44, DCAF17, CTB-133G6.1, AMBRA1, DOCK10, ZNF519, AKAP11, ZBTB1, ARID1A, RAD9B, PTCD2, ZNF793, TLR1, CSNK1G3, USP34, MYCBP2, ATF7IP, ZNF268, GVINP1, JMJD1C, FRYL, ZC3H11D, ZNF107, VCPIP1,
FAM13B, GMEB1, MED1, GLYATL1B, GS1-124K5.2, RBL1, TNRC6B, EFL1, ZNF844, SP140, ZNF66, INTS2, PHC3, KRR1, ALMS1, ATP2B1, KCNRG, RP11-1070B7.3, ZNF329, ZNF441, RP11-34E5.4, ZNF852, AFF3, MED28, SP4,
XRN1, ZNF782, SYNRG, RNF169, ASH1L, CTD-2207O23.3, RSBN1, ZBTB24, RBM12B, COL19A1, ZFP82, TLR6, RP11-767N6.2, NIN, ZNF234, USF3, DOCK8, ZNF726, CDK12, ITSN2, ZNF254, KDM4C, ANKRD12, PHF3, ZNF233,
PTPN2P1, TRDMT1, SP110, SETX, TMEM131L, ICE2, SON, POGK, CEP135, TMEM182, ZNF480, ZNF623, VPS13C, DOCK2, BANK1, RP11-950K24.2, RSF1, IKZF3, MSH3, ARID4B, RP11-274B21.1, WNT16, BCL2, BICD1, LRRC37A2,
PPIP5K2, ZFP62, BTBD18, TRANK1, AL023806.1, ZNF586, ATR, SP100, MTMR4, AC002400.1, ZIK1, ZNF678, SLC35E2A, CARF, WDR33, STAG1, ZNF256, PIK3C3, NPM1P37, KMT2A, MIS18BP1, ZNF527, TYW5, PCDHA4, UBXN7,
ZNF791, INPP5B, ASCC1, CRNKL1, CYSLTR1, FAM117B, ZNF714, ZNF7, PPM1K, BLOC1S5, LRRC37A4P, YES1P1, BIRC6, PRRC2C, INO80D, DOCK11, AFG1L, ZNF525, KRIT1, TDP1, WNT2B, SHOC2, PDS5A, TTC34, CNOT1,
ZNF100, TMEM154, LINC02898, DCAF16, ITPR1, PDS5B, ZNF780B, VWA8, RIMBP3C, SHPRH, ICE1, BRD10, XPO4, ZNF880, ZSCAN30, ZNF836, OMA1, FNDC9, SMC6, ZNF587P1, RIMKLBP2, ZNF8, ZNF674, CCDC141, ZNF17,
ESR2, RP11-10O17.1, RP4-682C21.2, CHD2, STX7, ZNF41, KMT2C, BTBD6P1, TSEN2, RALGPS2, SRRD, ZNF568, AGO3, CHD6, USP6NL, BLOC1S6, BCOR, S100PBP, RPS6KB1, FANCM, PROX2, CHD7, AGGF1, RFX7, AP5M1,
ZSCAN25, MED17, SETD2, NCBP3, EP300, SECISBP2L, RHD, NCKAP1L, LIN54, ZBTB37, WDR7, SP3, EPM2AIP1, SCAF8, RP11-632K20.7, NEK5, RP11-564A8.4, MS4A1, ZNF559-ZNF177, CILK1, MCPH1, RBM33, TXLNB, GPATCH2L, CDK13

Transcription factor: ZSCAN12 (zinc finger and SCAN domain containing 12)
